GAD Gene-Disease Associations
Organism: Homo sapiens
Source: Harmonizome
Gene-disease associations curated from genetic association studies

IL10, TGFB1, TNF (chronic renal failure; diabetic nephropathies; diabetic nephropathy; glomerulonephritis; kidney failure, chronic; disease cluster belonging to disease group unknown (Genetic Association Database))
AIP, CDKN1B, CDKN2C, MEN1, PRKAR1A (multiple endocrine neoplasia type 1; pituitary acth hypersecretion; pituitary neoplasms; disease cluster belonging to disease group cancer (Genetic Association Database))
ANGPTL4 (atherosclerosis; coronary disease; disease cluster belonging to disease group cardiovascular (Genetic Association Database))
NPY (diurnal sympathoadrenal balance and pituitary hormone secretion; disease cluster belonging to disease group other (Genetic Association Database))
CARTPT, NOS3 (hypertension; blood pressure; disease cluster belonging to disease group cardiovascular (Genetic Association Database))
TOR1A (primary blepharospasm; Benign essential blepharospasm (BEB) is a cerebral focal and functional dystonia characterized by involuntary excessive blinking that can lead, in severe cases, to functional blindness due to the impossibility of re-opening the eyes at will. (Orphanet Rare Disease Ontology, Orphanet_93955))
HFE (iron overload; varicose ulcer; disease cluster belonging to disease group metabolic (Genetic Association Database))
F2, F5, MTHFR (acute traumatic spinal cord injury; disease cluster belonging to disease group neurological (Genetic Association Database))
HLA-DQA1, HLA-DQB1, HLA-DRB1 (h. pylori infection; helicobacter pylori infection; disease cluster belonging to disease group infection (Genetic Association Database))
BHMT, F2, F5, MTHFR, MTRR, SLC19A1 (coronary disease; pregnancy complications, cardiovascular; premature birth; stroke; disease cluster belonging to disease group cardiovascular (Genetic Association Database))
CYP1A2, HMBS (porphyria; An inherited metabolic disorder that involves certain enzymes in the heme bio-synthetic pathway resulting in the overproduction and accumulation of the porphyrins. (Human Disease Ontology, DOID_13268))
IL1B (arthritis, rheumatoid; autoimmune diseases; lupus erythematosus, systemic; rheumatic diseases; rheumatism; rheumatoid arthritis; sjogren's syndrome; systemic lupus erythematosus; disease cluster belonging to disease group immune (Genetic Association Database))
F2, F5, MTHFR (henoch-schoenlein purpura; purpura, schoenlein-henoch; thrombophilia; disease cluster belonging to disease group unknown (Genetic Association Database))
GSTP1, MTHFR, TYMS (adenocarcinoma; hematologic diseases; rectal neoplasms; disease cluster belonging to disease group cancer (Genetic Association Database))
JAG2, MID1, TP63 (cleft lip; cleft palate; ectodermal dysplasia; syndrome; disease cluster belonging to disease group developmental (Genetic Association Database))
MMP9, NOS3 (myocardial infarct; heart disease, ischemic; atherosclerosis, coronary; disease cluster belonging to disease group cardiovascular (Genetic Association Database))
SERPINE1 (breast neoplasms; carcinoma, ductal, breast; neoplasm invasiveness; neoplasm recurrence, local; disease cluster belonging to disease group cancer (Genetic Association Database))
ESR1 (lymph node metastasis; A type of carcinoma which has spread to lymph nodes from some other primary cancer site. (Experimental Factor Ontology, EFO_0004906))
MTHFR (coronary artery disease; hyperhomocysteinemia; postoperative complications; disease cluster belonging to disease group cardiovascular (Genetic Association Database))
NOS3 (coronary artery vasomotility; disease cluster belonging to disease group cardiovascular (Genetic Association Database))
SCO2 (hypertrophic cardiomyopathy and cytochrome c oxidase deficiency; disease cluster belonging to disease group cardiovascular (Genetic Association Database))
HLA-A, IL10, IL6 (epstein-barr virus infections; hodgkin disease; disease cluster belonging to disease group infection (Genetic Association Database))
HHIP (pulmonary function measures; disease cluster belonging to disease group cardiovascular (Genetic Association Database))
AGT (apoplexy; brain infarction; brain ischemia; intracranial arteriosclerosis; stroke; disease cluster belonging to disease group cardiovascular (Genetic Association Database))
PSCA (adenocarcinoma; adenocarcinoma, mucinous; carcinoma, papillary; carcinoma, signet ring cell; intestinal neoplasms; stomach neoplasms; disease cluster belonging to disease group cancer (Genetic Association Database))
OGG1 (dna damage, oxidative; disease cluster belonging to disease group other (Genetic Association Database))
CCR2, CCR5, CXCL12 (alzheimer's disease; multiple sclerosis; hiv; disease cluster belonging to disease group neurological (Genetic Association Database))
APOE (diabetes mellitus; kidney diseases; disease cluster belonging to disease group unknown (Genetic Association Database))
MEFV (amyloidosis; arthritis, rheumatoid; familial mediterranean fever;; disease cluster belonging to disease group metabolic (Genetic Association Database))
MTHFR, MTR, MTRR (hyperhomocysteinemia; pre-eclampsia; disease cluster belonging to disease group metabolic (Genetic Association Database))
